# gap junction-mediated intercellular transport

Organism: Gallus gallus
Source: Gene Ontology annotations
Aspect: biological process
Evidence codes: IBA biological aspect of ancestor; IEA electronic annotation; ISS sequence or structural similarity

The movement of substances between cells via gap junctions. A gap junction is a fine cytoplasmic channel, found in animal cells, that connects the cytoplasm of one cell to that of an adjacent cell, allowing ions and other molecules to pass freely between the two cells.

Genes annotated directly (4):
- GJB2 (gap junction protein beta 2): involved in, IBA
- GJA3 (gap junction protein alpha 3): involved in, ISS; IEA
- GJA8 (gap junction protein alpha 8): involved in, IBA; IEA; ISS
- GJB6 (gap junction protein beta 6): involved in, IBA

Identifier: GO:1990349
Parent terms: is a intercellular transport
